# CLIC1

Organism: Homo sapiens
Source: Harmonizome dataset NURSA Protein-Protein Interactions
Set type: interacting protein
Association: protein-protein associations by co-occurrence of proteins in complexes recovered using IP-MS
Measurement: protein complex by immuno-precipitation followed by mass spectrometry

chloride intracellular channel 1. Chloride channels are a diverse group of proteins that regulate fundamental cellular processes including stabilization of cell membrane potential, transepithelial transport, maintenance of intracellular pH, and regulation of cell volume. Chloride intracellular channel 1 is a member of the p64 family; the protein localizes principally to the cell nucleus and exhibits both nuclear and plasma membrane chloride ion channel activity. [provided by RefSeq, Jul 2008] (NCBI Entrez Gene Database, 1192)

Genes (1):
LTF

Link: http://www.ncbi.nlm.nih.gov/gene/1192
